Compounds and their targets, Probes & Drugs
Organism: Homo sapiens

PD081105: MET (biochemical pActivity 8.52)
PD129210: MET (biochemical pActivity 8.52)
PD084959: MET (biochemical pActivity 8.7)
PD134550: MET (biochemical pActivity 8.7); FLT3 (biochemical pActivity 5.86)
PD134535: MET (biochemical pActivity 8.73)
PD134536: MET (biochemical pActivity 8.82); HDAC1 (cellular pActivity 6.48)
PD134537: MET (biochemical pActivity 8.89); HDAC1 (cellular pActivity 6.33)
PD134538: MET (biochemical pActivity 8.92)
PD134539: MET (biochemical pActivity 8.96)
gemnelatinib: MET (biochemical pActivity 8.96)
PD134540: MET (biochemical pActivity 9.0)
PD134541: MET (biochemical pActivity 9.0)
PD134543: MET (biochemical pActivity 9.02)
PD134542: MET (biochemical pActivity 9.02); HDAC1 (cellular pActivity 6.66)
PD082867: MET (biochemical pActivity 9.02); KCNH2 (cellular pActivity 6.34)
PD134544: MET (biochemical pActivity 9.14); HDAC1 (cellular pActivity 6.67)
PD134545: MET (biochemical pActivity 9.15); HDAC1 (cellular pActivity 7.42)
PD134546: MET (biochemical pActivity 9.2); HDAC1 (cellular pActivity 6.2)
PD134547: MET (biochemical pActivity 9.27); HDAC1 (cellular pActivity 7.75)
PD134548: MET (biochemical pActivity 9.36); HDAC1 (cellular pActivity 6.81)
PD243348: MET (cellular pActivity 4.52)
PRO-6E: MET (cellular pActivity 5.98)
PD140981: MET (cellular pActivity 7.49); CRBN (cellular pActivity 6.65)
PD215583: MET (cellular pActivity 8.3)
PD215585: MET (cellular pActivity 8.67)
PD215584: MET (cellular pActivity 9.14)
PD215586: MET (cellular pActivity 9.15)
PD215587: MET (cellular pActivity 9.41)
VEBRELTINIB: MET (inhibitor; biochemical pActivity 7.5)
Ningetinib: MET (inhibitor; biochemical pActivity 7.72; drug target); AXL (inhibitor; biochemical pActivity 7.96); KDR (inhibitor; biochemical pActivity 7.43)
KIN-8741: MET (inhibitor; biochemical pActivity 7.96; cellular pActivity 9.7)
AMG-208: MET (inhibitor; biochemical pActivity 8.05; cellular pActivity 7.34; drug target); PRKACG (biochemical pActivity 8.7); CYP3A4 (biochemical pActivity 4.94)
SAR-125844: MET (inhibitor; biochemical pActivity 8.22; cellular pActivity 8.3; drug target)
JNJ-38877618: MET (inhibitor; biochemical pActivity 8.46)
vabametkib: MET (inhibitor; biochemical pActivity 8.52)
AMG-337: MET (inhibitor; biochemical pActivity 9.0; cellular pActivity 8.3)
Glumetinib: MET (inhibitor; biochemical pActivity 9.38)
vilzemetkib: MET (inhibitor; biochemical pActivity 9.76)
EMD-1204831: MET (inhibitor; drug target)
CMX-2043: MET (modulator); AKT1 (modulator)
